# uridine nucleosidase activity

Organism: Dictyostelium discoideum
Source: Gene Ontology annotations
Aspect: molecular function
Evidence codes: IBA biological aspect of ancestor

Catalysis of the reaction: H2O + uridine = ribofuranose + uracil.

Genes annotated directly (2):
- DDB_G0291478 (hypothetical protein): enables, IBA
- iunH (N-D-ribosylpurine ribohydrolase): enables, IBA

Identifier: GO:0045437
Synonyms: uridine hydrolase activity
Parent terms: is a ribosylpyrimidine nucleosidase activity
